Gene set: RETINA
Species: Homo sapiens
Database: Enrichr library ARCHS4 Tissues
Set type: genes most highly and specifically expressed in a cell line or tissue across uniformly processed public RNA-seq samples
Resource: http://amp.pharm.mssm.edu/archs4

Genes (2313):
AADACL4, AADAT, AANAT, ABCA12, ABCA3, ABCA4, ABCA7, ABCB11, ABCG4, ABHD14A-ACY1, ABLIM2, ABLIM3, ABTB2, ACER2, ACHE, ACKR1, ACSM4, ACTC1, ACTG1P18, ACTL6B, ADAM11, ADAM18, ADAM20P1, ADAM21, ADAM22,
ADAM23, ADAMTS12, ADAMTS15, ADAMTS18, ADAMTS20, ADAMTS3, ADAMTS6, ADAMTSL1, ADCY1, ADCY5, ADCY8, ADD2, ADGRA1, ADGRA2, ADGRB2, ADGRB3, ADGRF4, ADGRF5P1, ADGRG4, ADGRL2, ADGRL3, ADGRV1, ADH5P3, ADORA1, ADORA2B,
ADRA2C, AFAP1L1, AGAP1, AGGF1P1, AGGF1P2, AHCYL2, AHNAK2, AIG1P1, AIPL1, AJAP1, AK8, AKAP12, AKAP3, AKR7A2P1, ALDH1A3, ALDH7A1P1, ALG10, ALG1L2, ALG3P1, ALK, ALMS1, ALMS1P1, ALOXE3, ALPK3, ALX1,
ALX3, AMER2, AMER3, AMH, AMIGO1, AMIGO2, AMOTL1, AMOTL2, AMPH, AMTN, ANGPTL2, ANGPTL3, ANGPTL7, ANK2, ANKFN1, ANKRD18A, ANKRD18EP, ANKRD20A2P, ANKRD20A7P, ANKRD26P4, ANKRD30BL, ANKRD31, ANKRD33, ANKRD33B, ANKRD34A,
ANKRD34C, ANKRD37, ANKRD53, ANKRD61, ANO2, ANOS1, ANP32CP, ANP32D, ANTXR1, APBA1, API5P2, APLP1, AQP11, AQP5, ARHGAP10, ARHGAP23, ARHGAP23P1, ARHGAP32, ARHGAP39, ARHGAP42, ARHGEF11, ARHGEF12, ARHGEF16, ARHGEF17, ARHGEF25,
ARHGEF28, ARHGEF33, ARHGEF37, ARL14EPL, ARL4D, ARL6, ARMC9, ARR3, ARSI, ASAH2, ASAP2, ASB14, ASCL4, ASCL5, ASH2LP1, ASIC2, ASIC3, ASIC4, ASPHD1, ASPNAT, ASS1P10, ASTN1, ATE1OSP, ATN1, ATOH7,
ATOH8, ATP13A5, ATP1A3, ATP1B1P1, ATP1B2, ATP2A1, ATP2B2, ATP2B3, ATP5PBP5, ATP6V0A4, ATP6V0CP3, ATP6V1B1, ATP6V1G2, ATP7B, ATP8A2, ATRNL1, AVPI1, AXDND1, AZIN2, B3GLCT, B4GALNT1, B4GALNT4, B4GALT2, B4GAT1, BACE1,
BAMBI, BARHL2, BBOF1, BBS12, BBS7, BBS9, BCHE, BCL2L2, BCL9P1, BCO1, BCO2, BDNF, BEGAIN, BEND3P1, BEND3P3, BEND7, BFSP1, BHLHE22, BHLHE23, BHLHE41, BIRC7, BIVM-ERCC5, BMP4, BMPER, BMS1P22,
BNC1, BNIP3P4, BRINP1, BRINP2, BRSK1, BRSK2, BSN, BSNDP2, BTBD18, BTBD8, BTC, BTD, BTNL2, BTRC, C1GALT1C1L, C1GALT1P1, C1QBPP2, C1QL1, C1QL2, C1QL3, C1QL4, C1QTNF3, C1QTNF3-AMACR, C1QTNF5, C4A,
C7orf57, CA10, CA9, CABP1, CABP5, CACHD1, CACNA1B, CACNA1F, CACNA1G, CACNA1S, CACNA2D1, CACNA2D4, CACNG3, CACNG5, CACNG7, CACYBPP3, CADM2, CADM3, CALB1, CALB2, CALY, CAMK2N2, CAMKV, CAMSAP1, CAMSAP2,
CAND2, CAPN14, CAPN9, CARMIL3, CARTPT, CASKIN1, CASQ1, CASZ1, CATSPER3, CATSPERT, CBARP, CBLIF, CBLN2, CBX3P4, CBX5P1, CBX8, CC2D2A, CCDC110, CCDC121, CCDC13, CCDC136, CCDC148, CCDC150P1, CCDC172, CCDC177,
CCDC181, CCDC184, CCDC190, CCDC33, CCDC60, CCDC74B, CCDC85A, CCDC85C, CCDC87, CCDC89, CCDC92B, CCL26, CCN1, CCNB2P1, CCND1, CCNL2P1, CCNO, CCSER1, CCT7P2, CD207, CDC25A, CDC42EP4, CDCA4P4, CDH12, CDH2,
CDH20, CDH22, CDH23, CDH24, CDHR1, CDIPTOSP, CDK20, CDK2AP2P2, CDK4P1, CDK5R2, CDKL2, CDKL4, CDON, CDR1, CDS1, CEACAM16, CEACAMP10, CEACAMP5, CELF3, CELF6, CELSR2, CELSR3, CEND1, CEP120, CEP164,
CEP170B, CERS1, CES5AP1, CETN4P, CFAP184, CFAP210, CFAP43, CFAP46, CFAP47, CFAP53, CFAP58, CFAP65, CFAP77, CFAP91, CGNL1, CHAT, CHCHD4P5, CHD5, CHN1, CHRDL1, CHRFAM7A, CHRM4, CHRNA2, CHRNA3, CHRNA4,
CHRNA6, CHRNB2, CHRNB3, CHRND, CHST10, CHST3, CHSY3, CIB4, CICP16, CIMAP1A, CIT, CKMT1A, CKMT1B, CKMT2, CLCN4, CLCNKA, CLCNKB, CLDN20, CLEC2L, CLEC4F, CLGN, CLIP4, CLPB, CLRN1, CLSTN1,
CLSTN2, CLSTN3, CLUL1, CLVS2, CNGA1, CNGA3, CNGB1, CNGB3, CNN2P8, CNNM1, CNNM4, CNRIP1, CNTFR, CNTN2, CNTN4, CNTN5, CNTN6, CNTNAP1, CNTNAP3P1, CNTNAP3P2, CNTNAP3P5, CNTNAP4, CNTNAP5, COBL, COBLL1,
COL11A2, COL16A1, COL22A1, COL25A1, COL2A1, COL4A3, COL4A4, COLGALT2, CORO2B, COX5BP2, COX5BP3, COX6CP13, COXFA4L2, CP, CPA6, CPE, CPEB3, CPLANE2, CPLX1, CPLX2, CPLX3, CPLX4, CPNE6, CPNE9, CPSF4L,
CRABP1, CRACD, CRB1, CRB2, CRHR1, CRHR2, CRIM1, CRIPTOP5, CRMP1, CRTAC1, CRX, CRYAA, CRYAB, CRYBA1, CRYBB2, CRYBB3, CRYBG3, CRYM, CRYZP1, CSDC2, CSNK2A3, CSPG4P10, CSPG4P11, CSPG5, CSRNP3,
CT45A5, CT62, CTAGE14P, CTAGE3P, CTBP2P8, CTNNA2, CTTNBP2, CTXN2, CUEDC1, CXXC4, CYCSP29, CYMP, CYP26A1, CYP26C1, CYP2C8, CYP2E1, CYP2U1, CYP39A1, CYP4F30P, CYS1, DAB2IP, DACT2, DAPL1, DBNDD1, DCBLD2,
DCDC2B, DCHS2, DCLK2, DCLK3, DCLRE1A, DCST1, DCST2, DCT, DDC, DDI2, DDTP1, DDX11L2, DDX18P5, DDX3P3, DEFB108B, DEFB109B, DEFB122, DENND2B, DEUP1, DGKI, DHFRP2, DIO2, DIO3, DIP2C-AS1, DIPK1C,
DIRAS1, DIRAS2, DIRC3, DISP3, DIXDC1, DKK1, DKK3, DLG2, DLG4, DLGAP2, DLGAP3, DMRTA1, DMRTC1B, DNAAF11, DNAAF19, DNAAF3, DNAH10, DNAI1, DNAI7, DNAJA1P4, DNAJC27, DNAJC6, DNALI1, DNASE1L2, DNER,
DNM1, DNM1P47, DNM1P51, DNM3, DNMBP, DOC2B, DOCK3, DOCK9, DOK6, DPF3, DPRXP1, DPY19L1, DPY19L1P2, DPY19L2P1, DPY19L2P3, DPY19L2P4, DPYSL3, DPYSL4, DQX1, DRC10, DRC11, DRD1, DRD2, DRD4, DRD5,
DRD5P2, DRGX, DSCAM, DSCAML1, DSCR8, DSP, DTX3, DUSP26, DUSP4, DUSP8, DUSP8P1, DUTP7, DUX4L9, DVL1, DYNC2H1, DYNLRB2, DYRK3, DZIP1L, E2F1, ECEL1, ECEL1P3, EDIL3, EDN2, EFEMP1, EGF,
EGFLAM, EGFR, EGLN3P1, EHD3, EIF2AP4, EIF4A2P2, EIF4BP4, EIF4BP6, EIF4E1B, EIF4HP2, ELFN1, ELFN2, ELOBP4, ELOCP21, ELOVL2, ELOVL4, EML1, EML5, ENO2, ENO4, ENPP7P4, ENTREP1, EPAS1, EPB41L2, EPB41L5,
EPHA2, EPHA3, EPHA5, EPHA6, EPHA8, EPHX4, EPO, EPS8, ERBB4, ERC2, ERCC6, ERICH2, ERICH5, ERRFI1, ERVFRD-1, ERVFRD-3, ESPN, ESRRB, ESRRG, ETNK2, EVA1A, EVA1C, EVC, EXOC6B, EXTL1,
EYA4, EYS, F2RL2, F7, FAAHP1, FABP12, FABP3, FABP7P1, FAHD2P1, FAIM2, FAM131B, FAM131C, FAM135B, FAM13C, FAM149A, FAM167A, FAM169A, FAM171A2, FAM184A, FAM184B, FAM185BP, FAM186B, FAM187A, FAM201B, FAM218A,
FAM219A, FAM222A, FAM27B, FAM27E3, FAM43B, FAM78B, FAM81A, FAM86MP, FAM89A, FAM90A24, FAM90A2P, FAM9A, FANK1, FAP, FAR2P4, FAT4, FAXC, FBLL1, FBXL13, FBXL14, FBXL16, FBXL21P, FBXL7, FBXO10, FBXO16,
FBXO32, FBXO41, FCF1P5, FEN1P1, FEZF1, FEZF2, FGF1, FGF14, FGF17, FGF9, FGFRL1, FHIP1A, FHOD3, FIBCD1, FIGLA, FIGN, FKBP4P1, FLNC, FLRT1, FMN1, FMN2, FMO6P, FNDC4, FNDC5, FNDC9,
FOXC1, FOXD1, FOXD4, FOXD4L1, FOXD4L4, FOXD4L5, FOXN4, FOXO3B, FOXO6, FRMD3, FRMD5, FRMPD1, FRMPD2, FRMPD2B, FRMPD4, FRZB, FSBP, FSCN1P1, FSCN2, FSD1L, FSTL4, FSTL5, FTH1P24, FTH1P25, FUT3,
FYCO1, FZD5, FZD8, FZD9, GABRA1, GABRB1, GABRB2, GABRD, GABRG1, GABRG2, GABRG3, GABRR1, GABRR2, GABRR3, GAD1, GAD2, GAL3ST3, GALNT13, GALNTL6, GARIN6, GASK1A, GBX2, GCNT1P1, GCNT2P1, GDF1,
GDF10, GDF11, GDPD5, GEM, GEMIN8P4, GFRA1, GFRA2, GGTA2P, GJA1P1, GKAP1, GLB1L2, GLDC, GLI3, GLIS2, GLP2R, GLRA1, GLRA2, GLRB, GLS2, GLULP4, GMNC, GNAT1, GNAT2, GNAZ, GNB3,
GNG13, GNG3, GNGT1, GNGT2, GNL2P1, GNL3LP1, GNRHR, GOLGA2P1, GOLGA2P7, GOLGA8K, GOLGA8UP, GPC1, GPC5, GPC6, GPER1, GPR135, GPR143, GPR146, GPR149, GPR151, GPR153, GPR156, GPR158, GPR162, GPR176,
GPR179, GPR180, GPR37, GPR61, GPR62, GPR75, GPR75-ASB3, GPRIN1, GPSM1, GPX3, GRAMD1B, GRB10, GREB1L, GRIA2, GRIA4, GRID1, GRID2, GRIK1, GRIK3, GRIK4, GRIK5, GRIN2A, GRIN2C, GRIN3A, GRIP1,
GRK1, GRK7, GRM1, GRM2, GRM5, GRM6, GRM8, GSDME, GSG1, GSG1L, GSTA8P, GSTO3P, GSTT2B, GSX2, GTF2A1L, GTF2IRD1, GUCA1A, GUCA1B, GUCA1C, GUCY1A2, GUCY2D, GUCY2F, GXYLT1P3, GXYLT1P4, GXYLT1P5,
H1-2, H2AC13, H2AC15, H2AC16, H2AC20, H2AC21, H2AC25, H2AC4, H2AC7, H2AC8, H2BC10, H2BC13, H2BC14, H2BC17, H2BC18, H2BC20P, H2BC21, H2BC27P, H2BC3, H2BC4, H2BC5, H2BC7, H3C1, H3C13, H3C14,
H3C15, H3C2, H3C3, H3C7, H4C1, H4C13, H4C2, H4C4, H4C5, HABP4, HADHAP1, HCN1, HCN2, HCN3, HDAC11, HDAC1P1, HDAC1P2, HECTD2, HEG1, HES4, HES5, HEYL, HFM1, HHAT, HHATL,
HHIPL1, HHIPL2, HINT1P2, HK2, HKDC1, HLF, HMGA1P8, HMGB1P41, HMGB3P14, HMGB3P21, HMGB3P9, HMGN1P12, HMGN1P7, HMGN2P35, HMGN2P38, HMX1, HMX3, HNRNPA1P14, HNRNPA1P29, HNRNPA3P14, HNRNPA3P9, HNRNPDLP4, HNRNPH1P1, HNRNPLP2, HNRNPRP1,
HPCA, HR, HRNR, HS3ST4, HS3ST5, HS6ST3, HSF2BP, HSPA12A, HSPB8, HSPD1P11, HTR1B, HTR4, HTR5A, HTRA1, HYDIN, HYDIN2, IFITM10, IFNE, IFNWP19, IFT140, IFT70A, IFT70B, IGFL1P1, IGFL3, IGIP,
IGKV1OR-2, IGLON5, IGSF11, IGSF21, IGSF22, IGSF3, IGSF5, IGSF9, IGSF9B, IL17D, IL20RA, IL37, ILDR2, IMPG1, IMPG2, INA, INCENP, INHA, INHBB, INPP5J, INSM2, INSRR, INSYN2A, INSYN2B, INTS4P1,
INTS4P2, IPO7P2, IQCH, IQSEC3, IQUB, IRX5, IRX6, ISL1, ISL2, ITGA7, ITGAV, JAM3, JCAD, JPH3, KANK4, KASH5, KATNIP, KBTBD11, KCNA2, KCNA4, KCNA5, KCNAB1, KCNB2, KCNC1, KCNC2,
KCNG2, KCNG3, KCNH1, KCNH2, KCNH5, KCNH7, KCNIP1, KCNIP2, KCNIP3, KCNIP4, KCNJ10, KCNJ13, KCNJ14, KCNJ9, KCNK12, KCNK4, KCNMA1, KCNN2, KCNQ3, KCNQ4, KCNS2, KCNS3, KCNV2, KCTD16, KCTD4,
KCTD7, KCTD8, KCTD9P3, KCTD9P4, KCTD9P5, KDM4D, KDR, KHDRBS3, KIAA1217, KIAA1549L, KIAA1614, KIF1A, KIF21A, KIF28P, KIF3C, KIF4B, KIFC3, KIRREL1, KIRREL2, KLC2, KLF3P1, KLHDC8A, KLHDC9, KLHL1, KLHL11,
KLHL13, KLHL29, KLHL2P1, KLHL4, KLHL41, KMT5AP1, KNCN, KNOP1P2, KREMEN2, KRT12, KRT18P1, KRT18P31, KRT18P6, KRT18P63, KRT18P7, KRT24, KRT3, KRT32, KRT39, KRT40, KRT80, KRT81, KRT86, KRT87P, KRT8P15,
KRT8P24, KRT8P29, KRT8P30, KRT8P33, KRT8P36, KRT8P39, KRT8P46, KRT8P48, KRT8P7, KRTAP5-11, KRTAP5-2, LAGE3P1, LAMA3, LAMB2, LAP3P1, LAPTM4B, LCA5, LEMD1, LENEP, LGALSL, LGI2, LGI3, LGI4, LGR4, LGR5,
LHCGR, LHFPL3, LHX2, LHX3, LHX4, LHX9, LIFR, LIMCH1, LIN7A, LINC00431, LINGO2, LMO1, LMOD1, LNP1, LNX1, LOXL1, LPA, LPCAT1, LRFN2, LRFN5, LRGUK, LRIT2, LRIT3, LRP1B, LRP2,
LRP4, LRP6, LRP8, LRRC14B, LRRC20, LRRC23, LRRC24, LRRC37A15P, LRRC38, LRRC39, LRRC46, LRRC53, LRRC71, LRRC73, LRRIQ1, LRRIQ3, LRRTM1, LRRTM2, LRTM2, LSM12P1, LTO1P1, LURAP1L, LYNX1, LYPD6, LYZL4,
MAB21L1, MAB21L2, MACROD1, MAGI3, MAMDC2, MANEAL, MAP1B, MAP2, MAP3K19, MAP6, MAPK10, MAPK4, MAPK6P3, MAPK8IP1, MAPRE2, MAPRE3, MARCHF11, MARCHF3, MARCHF4, MARK1, MATCAP2, MATN1, MATN2, MB, MC4R,
MCC, MCIDAS, MDGA1, MDGA2, MDH1B, ME1, ME3, MED28P1, MED28P3, MEGF10, MEGF11, MEI4, MEIG1, MEIS2, MEIS3P1, MEIS3P2, MESP1, MET, METRN, METTL21C, MFAP3L, MFRP, MGARP, MGAT5B, MID2,
MINAR1, MIOXP1, MITF, MKRN3, MKRN5P, MMD2, MMP20, MOCS1, MOK, MORF4L1P4, MORN5, MPP2, MPP4, MPRIPP1, MRGPRE, MROH5, MRPL9P1, MRPS21P3, MRPS6P2, MSH4, MSI1, MSLN, MSLNL, MSTN, MT3,
MTATP6P15, MTATP6P17, MTATP6P3, MTCL1, MTCL3, MTCO1P1, MTCO1P28, MTCO1P29, MTCO1P30, MTCO1P31, MTCO1P46, MTCO1P48, MTCO1P54, MTCO1P55, MTCO1P8, MTCO2P15, MTCO2P17, MTCO3P15, MTCO3P17, MTCO3P39, MTCO3P44, MTCYBP14, MTCYBP24, MTCYBP28, MTFR1,
MTMR7, MTND1P3, MTND1P36, MTND2P26, MTND3P22, MTND3P25, MTND4P34, MTND5P15, MTND5P16, MTND5P19, MTND5P27, MTND5P30, MTND5P33, MTND5P35, MTND5P6, MTND5P8, MTND5P9, MTND6P19, MTND6P9, MTSS2, MTUS1, MTUS2, MUC22, MUC7, MUPP,
MXRA7, MYADML2, MYBL1, MYBPHL, MYH15, MYH16, MYL4, MYL6P4, MYLKP1, MYO16, MYO1H, MYO3A, MYO5B, MYO7A, MYPN, MYRF, MYRIP, MYT1, MZT1P1, NAA11, NAALAD2, NACAD, NALCN, NALF1, NANOGP5,
NAP1L5, NAT16, NAV2, NBEA, NCKAP5, NCR3LG1, NCS1, NDNF, NDP, NDRG4, NDST3, NDUFAF4P4, NDUFB4P6, NECAP1P2, NECTIN1, NEFL, NEK10, NEK11, NEPNP, NETO1, NEUROD4, NEUROG1, NFASC, NFATC4, NGFR,
NHLH1, NHS, NLGN1, NLRP14, NMBR, NME5, NME9, NMNAT2, NMNAT3, NOL4, NOP56P2, NOS1AP, NOX4, NOXRED1, NPB, NPHP4, NPM1P13, NPR2, NPTX1, NR1D1, NR1D2, NR2E1, NR2E3, NR2F1, NR3C2,
NRCAM, NRG1, NRG2, NRG3, NRL, NRN1L, NRSN1, NRTN, NRXN2, NRXN3, NSG2, NT5E, NTM, NTN3, NTNG2, NTRK1, NTRK2, NUCLEOLINP2, NUDT12, NUDT19P4, NUDT4B, NUDT4P2, NUP210L, NUTM2B, NUTM2D,
NUTM2HP, NWD2, NXNL1, NXPH2, NXPH3, NXPH4, NYAP1, NYX, OBSL1, OCA2, OFD1P17, OGDHL, OLFM3, ONECUT1, ONECUT2, OPCML, OPN1SW, OPN4, OPN5, OPTC, OR10A5, OR10AD1, OR13E1P, OR13J1, OR1H1P,
OR1L3, OR2AK2, OR2B8, OR2H2, OR2L13, OR2L1P, OR2L2, OR2L3, OR2L5, OR2L6P, OR2L8, OR2L9P, OR2X1P, OR3A2, OR4F3, OR51B4, OR52W1, OR55B1P, OR56B1, OR5BA1P, OR5BK1P, OR5E1P, OR6E1P, OR6L1P, OR6L2P,
OR7A5, OR7E13P, OR7E14P, OR7E154P, OR7E157P, OR7E28P, OR7E2P, OR7E7P, OR7M1P, OR8T1P, OR9A1P, OR9A3P, OSBP2, OSBPL9P4, OSCP1, OTOG, OTX2, OVCH2, OVOL3, OXTR, P3H3, PABPC1P8, PACSIN1, PACSIN3, PADI1,
PAICSP1, PALMD, PAPOLB, PAPPA, PAPPA2, PAQR4, PAQR9, PARD3, PARD3B, PARGP1, PATE3, PAX2, PAX6, PCBP3, PCBP4, PCDH1, PCDH10, PCDH15, PCDH19, PCDH7, PCDH8, PCDHA1, PCDHA11, PCDHA12, PCDHA13,
PCDHA2, PCDHA3, PCDHA6, PCDHA7, PCDHA8, PCDHAC1, PCDHAC2, PCDHB10, PCDHB12, PCDHB14, PCDHB15, PCDHB17P, PCDHB18P, PCDHB19P, PCDHB3, PCDHB4, PCDHB5, PCDHB6, PCDHB7, PCDHB8, PCDHGA11, PCDHGA12, PCDHGA2, PCDHGA3, PCDHGA4,
PCDHGA7, PCDHGA9, PCDHGB1, PCDHGB2, PCDHGB3, PCDHGB4, PCDHGB5, PCDHGB7, PCDHGB9P, PCDHGC4, PCDHGC5, PCLO, PCOLCE2, PCP2, PCP4, PCP4L1, PCSK1, PDC, PDE1C, PDE2A, PDE3A, PDE6A, PDE6B, PDE6C, PDE6G,
PDE6H, PDE8B, PDLIM4, PDZD2, PDZPH1P, PDZRN3, PEBP4, PEG10, PELI3, PER3, PERM1, PEX5, PEX5L, PFN1P3, PFN4, PGAM1P4, PGAM1P9, PGAP4, PGBD4P3, PGGT1BP1, PGM5, PGM5P4, PHACTR2P1, PHB1P11, PHB1P12,
PHB1P13, PHB1P2, PHB1P4, PHB1P6, PHB1P7, PHF21B, PHF24, PHKA1, PHKA1P1, PHYHIPL, PIANP, PIH1D2, PIP5K1P1, PITPNM1, PITPNM2, PITPNM3, PIWIL1, PKD1L1, PKD2L1, PKDCC, PKHD1, PKIA, PKMP3, PKMP4, PKNOX2,
PKP1, PKP4, PLA2G5, PLAAT1, PLCD4, PLCG2, PLCH1, PLCH2, PLCXD2, PLEKHA6, PLEKHA7, PLEKHA8, PLEKHB1, PLET1, PLK5, PLPP4, PLPPR1, PLPPR4, PLPPR5, PLXNA4, PLXNB1, PMEL, PNCK, PNMA2, PNPLA5,
PODXL, PODXL2, POGLUT2P1, POLHP1, POLR3B, POLR3DP1, POM121L6P, POMGNT2, PON1, POU4F1, POU4F2, POU5F1P5, PPARGC1A, PPEF2, PPFIA2, PPFIA4, PPIHP1, PPIP5K1, PPM1AP1, PPM1E, PPM1H, PPP1R14BP5, PPP1R1C, PPP1R26, PPP1R3C,
PPP1R8P1, PPP1R9A, PPP2R2B, PPP2R5B, PPP4R4, PRCD, PRDM11, PRDM13, PRDM8, PRDX2P3, PRDX3P4, PRELID1P3, PRELID2, PRH2, PRICKLE2, PRIMA1, PRKAA2, PRKAR1AP1, PRL, PROM1, PROS1, PROX1, PRPH, PRPH2, PRR16,
PRR35, PRR36, PRR7, PRRT1, PRRT4, PRSS33, PRSS35, PRSS37, PRSS48, PRSS56, PRTG, PRUNE2, PSAPL1, PSD, PSD2, PSD3, PSKH2, PSRC1, PTCHD3P2, PTCHD4, PTENP1, PTF1A, PTGDS, PTGER4P2, PTH2,
PTH2R, PTMS, PTP4A1P6, PTP4A3, PTPDC1, PTPN13, PTPN20, PTPN21, PTPN2P2, PTPRB, PTPRF, PTPRG, PTPRN, PTPRQ, PTPRR, PTPRU, PURG, PXDNL, PYGO1, QRFP, QRSL1P3, QSER1, R3HDM2P1, RAB11FIP5, RAB23,
RAB3A, RAB41, RAB6B, RAB6C-AS1, RAD21L1, RAD54B, RAET1G, RAI14, RALGAPA1P1, RANBP3L, RAP1GAP, RAPGEF5, RARB, RASGEF1C, RASGRF1, RASGRF2, RASSF8, RAX, RAX2, RBKS, RBM17P2, RBM22P4, RCAN2, RCC2P4, RCC2P6,
RCOR2, RCVRN, RD3, RD3L, RDH10, RDH12, RDH8, REEP2, REEP6, RELN, RESP18, RGPD3, RGPD4, RGR, RGS20, RGS22, RGS4, RGS7, RGS7BP, RGS8, RGS9BP, RHBDL3, RHO, RHOBTB1, RIBC1,
RIIAD1, RIMBP2, RIMBP3, RIMBP3C, RIMKLA, RIMS1, RIMS2, RIMS3, RIPPLY2, RLBP1, RNF169, RNF180, RNF182, RNF183, RNF208, RNF39, RNGTTP1, RNY4P13, ROBO2, ROM1, ROPN1B, ROR2, RORB, RP1L1, RPE65,
RPGRIP1, RPL12P20, RPL12P31, RPL13AP17, RPL17P19, RPL21P109, RPL23AP67, RPL7L1P2, RPL7L1P8, RPRM, RPS20P31, RPS27P25, RPS29P22, RPS2P41, RPS3AP42, RPS6KA2, RPSAP23, RPSAP33, RPSAP41, RPSAP70, RPSAP72, RRH, RS1, RSL24D1P3, RSPH4A,
RTBDN, RTL9, RTN4RL1, RUSC2, RXRG, RYR2, S100A1, SACK1A, SALL4P7, SAMD11, SAMD13, SAMD14, SAMD15, SAMD7, SAMM50P1, SBF1P1, SCAMP5, SCAND3, SCAND3P1, SCARA3, SCGB1C2, SCGB1D2, SCMH1, SCN2A, SCN5A,
SCN8A, SCRN1, SCRT1, SCRT2, SDHCP3, SDK1, SEC14L2, SEMA3A, SEMA3B, SEMA3F, SEMA4G, SEMA7A, SEPTIN14P12, SEPTIN4, SEPTIN8, SERINC4, SERP2, SERPINA3, SERPINA5, SERPINE3, SETP10, SETP12, SEZ6L2, SF3A3P2, SFRP1,
SFRP5, SGIP1, SH2D4A, SH2D5, SH3D19, SH3GL2, SH3TC2, SHANK1, SHANK2, SHC3, SHISA4, SHMT1P1, SHROOM2, SHROOM3, SIX3, SIX6, SKOR2, SLC10A5, SLC12A5, SLC13A2, SLC15A5, SLC16A14, SLC16A6, SLC16A8, SLC17A6,
SLC17A7, SLC17A8, SLC18A3, SLC1A1, SLC1A7, SLC22A6, SLC22A8, SLC24A1, SLC24A5, SLC25A15P3, SLC25A22, SLC25A27, SLC25A36P1, SLC25A39P1, SLC25A4, SLC25A6P4, SLC26A10P, SLC26A7, SLC27A6, SLC2A1, SLC2A12, SLC32A1, SLC34A1, SLC35E1P1, SLC35F3,
SLC35F4, SLC38A3, SLC39A12, SLC39A2, SLC41A1, SLC44A3, SLC45A1, SLC45A2, SLC45A4, SLC4A10, SLC4A3, SLC4A4, SLC5A7, SLC66A1LP, SLC6A1, SLC6A13, SLC6A15, SLC6A17, SLC6A18, SLC6A5, SLC6A6, SLC6A9, SLC7A5, SLC8A3, SLC9B2,
SLC9C2, SLCO1B3, SLCO1B7, SLCO1C1, SLCO4A1, SLFNL1, SLITRK2, SLITRK3, SLITRK6, SLN, SMARCE1P1, SMCO3, SMG1P6, SMIM13, SMIM45, SMLR1, SNAI1P1, SNAP25, SNAP91, SNCB, SNCG, SNRPFP4, SNX18P3, SNX18P4, SNX18P5,
SNX18P7, SNX18P8, SNX18P9, SNX25, SNX25P1, SOD3, SOHLH2, SORBS2, SORCS1, SORCS2, SORCS3, SOSTDC1, SOX15, SOX5, SP7, SPAG17, SPAG8, SPATA31F3, SPEF1, SPHKAP, SPINK13, SPINK4, SPINK7, SPOCK1, SPOCK3,
SPON1, SPP1, SPRN, SPTBN2, SPTBN4, SPTBN5, SRGAP2D, SRMP2, SRP72P2, SRRM3, SRRM4, SSPOP, SSTR5, SSX2IP, ST3GAL3, ST3GAL4, ST6GALNAC2, ST6GALNAC3, ST6GALNAC4P1, ST6GALNAC5, ST8SIA3, STAC, STC1, STC2, STK32A,
STK35, STK39, STMN4, STON1, STON1-GTF2A1L, STOX1, STPG2, STPG3, STRIP2, STUM, STX1B, STX3, STXBP1, STXBP5L, SUGCT, SULT1C5P, SULT4A1, SUSD4, SV2A, SV2B, SYBU, SYCE1L, SYDE1, SYDE2, SYN2,
SYN3, SYNDIG1L, SYNM, SYNPR, SYT1, SYT14P1, SYT2, SYT7, SYT9, TACR1, TACR2, TACR3, TAF13P2, TAF6L, TAFA3, TAFA4, TAGLN3, TANC1, TARDBPP2, TAS2R13, TAS2R14, TAS2R15P, TAS2R19, TAS2R3, TAS2R30,
TAS2R31, TAS2R46, TAS2R50, TAS2R63P, TAS2R9, TBC1D9, TBX2, TBX20, TCAF1P1, TCEAL6, TCP10L, TCP11, TDH, TDRD7, TDRKH, TDRP, TEAD1, TEAD3, TECTA, TECTB, TENM2, TENM3, TENM4, TERT, TESK1,
TET1, TF, TFAP2A, TFAP2B, TFAP2D, TFPI2, TGFB2, TH, THAP10, THAP12P2, THBS4, THRB, THRSP, THSD1, THSD7A, THSD7B, THUMPD3P1, THY1, TIGD2, TIGD3, TIGD4, TIMM9P1, TLCD3B, TLCD5, TLK2P1,
TLL1, TLN2, TLX2, TMCC2, TMEFF1, TMEFF2, TMEM108, TMEM132A, TMEM132C, TMEM151A, TMEM151B, TMEM158, TMEM178A, TMEM178B, TMEM179, TMEM183AP1, TMEM196, TMEM198, TMEM201, TMEM215, TMEM221, TMEM232, TMEM237, TMEM240, TMEM244,
TMEM54, TMEM59L, TMEM63B, TMEM72, TMEM74, TMEM86A, TMPOP2, TMPPE, TMPRSS11A, TMPRSS11D, TMPRSS11GP, TMPRSS5, TMTC2, TMX2-CTNND1, TNR, TNRC18P1, TOB2P1, TP73, TPPP, TPRN, TPRX1, TPST2P1, TRAJ40, TRAJ45, TRAJ49,
TRAM1L1, TRBV26, TRBV26OR9-2, TRDN, TRH, TRHDE, TRHR, TRIM26BP, TRIM3, TRIM32, TRIM36, TRIM67, TRIM9, TRL-AAG2-3, TRPC1, TRPC3, TRPC7, TRPM1, TRPM3, TSNAX-DISC1, TSNAXIP1, TSPAN9, TSSK5P, TTBK1, TTC12,
TTC23L, TTC36, TTC41P, TTLL11, TUB, TUBB4A, TUBG1P, TULP1, TUSC3, TXNRD3, TYR, TYRP1, UBAP1L, UBE2Q2P10, UBE2Q2P6, UBE2QL1, UCP3, UFSP1, UNC119, UNC119B, UNC13A, UNC13B, UNC5A, UNC5C, UNC5D,
UNGP3, UPP2, USH1G, USH2A, USP17L1, USP17L11, USP17L2, USP17L4, USP17L6P, USP17L7, USP2, USP35, VAT1L, VAX2, VDAC1P7, VEGFA, VENTXP6, VEZF1P1, VN2R10P, VPS37C, VPS37D, VSTM2A, VSTM2B, VSX1, VSX2,
VTN, VWA8, VWC2L, WASF3, WDFY3, WDR17, WDR35, WFDC10B, WFDC13, WFDC3, WFIKKN2, WHRN, WIF1, WNK2, WNT10A, WNT5B, WNT6, WNT8B, WSCD2, WWC1, WWC2, XKR7, YBX1P5, YPEL4, YRDCP2,
ZBED8, ZBTB12, ZBTB47, ZBTB7C, ZC3H12C, ZDBF2, ZDHHC1, ZDHHC22, ZFHX4, ZFP41, ZFP69B, ZFYVE9, ZIC4, ZKSCAN8P1, ZMAT4, ZMYND19, ZNF101P2, ZNF112, ZNF205, ZNF214, ZNF229, ZNF239, ZNF29P, ZNF300P1, ZNF311,
ZNF33BP1, ZNF34, ZNF354B, ZNF354C, ZNF365, ZNF385A, ZNF385B, ZNF488, ZNF491, ZNF503, ZNF510, ZNF536, ZNF602P, ZNF608, ZNF648, ZNF652P1, ZNF658B, ZNF705G, ZNF727, ZNF777, ZNF782, ZNF804A, ZNF804B, ZNF833P, ZNF853,
ZNF883, ZNF887P, ZNRF2P1, ZNRF2P2, ZP3RP, ZPBP, ZPLD1, ZRANB1, ZSCAN12P1, ZSCAN20, ZSCAN23, ZSCAN9, ZSWIM5
